Organism: Homo sapiens
Source: DisGeNET, all sources
Class: Neoplastic Process

Score 0.1 to 0.3 (2):
MSH6, FBXO11

Score below 0.1, mostly text-mined (9):
CDO1, FGFR2, KLK2, MRC1, MSH2, PDCD1, RET, OLFM4, UGT1A1

Disease: Malignant tumor of small intestine
UMLS: C0153425
